Transcription factor: hkb (huckebein)
Species: Drosophila melanogaster
Database: TransmiR v3, ChIP-seq

Level 1: binding at a predicted promoter (3):
dme-mir-10404, dme-mir-4960, dme-mir-9377
